Set: evans' syndrome
Species: Homo sapiens
Database: Harmonizome dataset DISEASES Text-mining Gene-Disease Association Evidence Scores
Set type: disease
Association: gene-disease associations from automated text-mining of biomedical literature
Measurement: association by text-mining

Genes (33):
- PSMG3 (proteasome assembly chaperone 3)
- SMARCAL1 (SNF2 related chromatin remodeling annealing helicase 1)
- ADAMTS13 (ADAM metallopeptidase with thrombospondin type 1 motif 13)
- CD3G (CD3 gamma subunit of T-cell receptor complex)
- PIGA (phosphatidylinositol glycan anchor biosynthesis class A)
- SLC16A2 (solute carrier family 16 member 2)
- CD52 (CD52 molecule)
- ABCG8 (ATP binding cassette subfamily G member 8)
- HP (haptoglobin)
- ABCG5 (ATP binding cassette subfamily G member 5)
- HPR (haptoglobin-related protein)
- CD79A (CD79a molecule)
- AIRE (autoimmune regulator)
- SERPINB6 (serpin family B member 6)
- CD4 (CD4 molecule)
- RHCE (Rh blood group CcEe antigens)
- APOH (apolipoprotein H)
- FOXP3 (forkhead box P3)
- RHD (Rh blood group D antigen)
- VWF (von Willebrand factor)
- PDLIM7 (PDZ and LIM domain 7)
- C3 (complement C3)
- ITGA2B (integrin subunit alpha 2b)
- SERPING1 (serpin family G member 1)
- CD55 (CD55 molecule (Cromer blood group))
- MPL (MPL proto-oncogene, thrombopoietin receptor)
- HLA-A (major histocompatibility complex, class I, A)
- CD59 (CD59 molecule (CD59 blood group))
- ITGB3 (integrin subunit beta 3)
- IFNA1 (interferon alpha 1)
- F3 (coagulation factor III, tissue factor)
- CD69 (CD69 molecule)
- KEL (Kell metallo-endopeptidase (Kell blood group))
